Curated Gene Ontology annotations of one organism
Evidence codes: IPI physical interaction

protein binding (molecular function, GO:0005515)
- E6 (Protein E6): enables, IPI with UniProtKB:Q12959 PMID:15507623; enables, IPI with UniProtKB:Q05086 PMID:15890204; enables, IPI with UniProtKB:Q05086 PMID:22898364

Organism: Human papillomavirus 3
